microRNA set: B4GALT5
Species: Homo sapiens
Database: miEAA, miRTarBase mature

microRNAs (53):
hsa-miR-124-3p, hsa-miR-1265, hsa-miR-1343-5p, hsa-miR-139-3p, hsa-miR-152-3p, hsa-miR-185-5p, hsa-miR-205-5p, hsa-miR-2278, hsa-miR-299-3p, hsa-miR-29b-3p, hsa-miR-30a-5p, hsa-miR-30b-5p, hsa-miR-30c-5p, hsa-miR-30d-5p, hsa-miR-30e-5p, hsa-miR-3150a-3p, hsa-miR-3151-5p, hsa-miR-3175, hsa-miR-329-3p, hsa-miR-335-5p, hsa-miR-34a-5p, hsa-miR-3617-5p, hsa-miR-362-3p, hsa-miR-3941, hsa-miR-4306,
hsa-miR-4447, hsa-miR-4472, hsa-miR-4495, hsa-miR-4524b-3p, hsa-miR-4644, hsa-miR-4764-5p, hsa-miR-4789-3p, hsa-miR-491-5p, hsa-miR-502-3p, hsa-miR-503-5p, hsa-miR-5195-5p, hsa-miR-551b-5p, hsa-miR-561-5p, hsa-miR-603, hsa-miR-641, hsa-miR-6731-5p, hsa-miR-6742-5p, hsa-miR-6763-5p, hsa-miR-6796-5p, hsa-miR-6825-5p, hsa-miR-6830-5p, hsa-miR-6881-5p, hsa-miR-6888-5p, hsa-miR-7844-5p, hsa-miR-8085,
hsa-miR-8485, hsa-miR-873-3p, hsa-miR-939-5p
